Organism: Gallus gallus
Source: Gene Ontology annotations
Aspect: biological process
Evidence codes: IEA electronic annotation; ISA sequence alignment

Genes annotated directly (1):
- ATVR1 (serine/threonine-protein kinase receptor): involved in, IEA; ISA PMID:10885742

Further genes annotated to more specific terms (10):
F3, EXFABP, TF, AHSG, CRPL2, SAA, ORM1, SIGIRR, CRPL1, ANO6

GO term: acute inflammatory response
Inflammation which comprises a rapid, short-lived, relatively uniform response to acute injury or antigenic challenge and is characterized by accumulations of fluid, plasma proteins, and granulocytic leukocytes. An acute inflammatory response occurs within a matter of minutes or hours, and either resolves within a few days or becomes a chronic inflammatory response.
Identifier: GO:0002526
Parent terms: is a inflammatory response
Child terms with annotated genes: acute inflammatory response to antigenic stimulus (1); activation of plasma proteins involved in acute inflammatory response (1); activation of blood coagulation via clotting cascade (2); acute-phase response (7)
